# Arthralgia

Organism: Homo sapiens
Source: Harmonizome dataset DisGeNET Gene-Phenotype Associations
Set type: phenotype
Association: gene-phenotype associations curated from genetic association studies
Measurement: genetic association by data aggregation from genome-wide association and other genetic association studies

Joint pain. (Human Phenotype Ontology, HP_0002829)

Genes (242):
SFRP4, ABCB6, HLA-DPB1, ABCB1, CPOX, IL12B, DPP4, MFN2, TCL1A, IL32, TNFRSF13C, ERCC5, TRPS1, TMEM94, NFKB1, MVK, HMBS, MS4A1, PTPN2, PDE5A, PDCD1LG2, YWHAE, IRAK1, CPA1, PAFAH1B1,
RFC2, IFNB1, TNFRSF1A, TBL2, POMP, DSE, F2RL1, VEGFA, NR1I2, CLIP2, ERCC3, TPMT, LMNA, BDNF, APC, JAK2, SLC12A3, CTNNB1, CCR6, MCC, IL1B, MIF, TNXB, TIMP4, IL6,
GGTLC1, COX8A, COL9A1, MAPT, SPP1, HLA-DQA1, PLCG2, MMP2, UST, C1QA, PSTPIP1, MLX, PTH1R, CAV1, PTGS2, PRTN3, TNF, EPOR, CD81, ACE, KIFBP, UBAC2, PSMB4, TTN, XPA,
LACC1, NLRP3, CHST3, CTLA4, IL1A, TLR2, CXCL8, C1R, GLA, XPC, SLCO2A1, LEMD3, MEFV, CYP2A6, TRPV4, ACAD8, SF3B1, AIP, C4BPA, CD19, NLRP12, COL9A2, PSIP1, SLC40A1, ESRRB,
IL23R, ACR, SRCAP, FAS, CCL8, STAT4, HLA-DPA1, HMGCR, TFR2, TYROBP, IL2RA, COL11A1, VCP, ATXN2, ANTXR2, HLA-DQB1, ACAN, TREX1, FTL, SAMD4A, CASR, ATP7B, CSF3, CD40LG, LIMK1,
COPA, HBB, CALCA, IL2RB, LDLR, LPIN2, C4A, MMP3, OTULIN, MAFB, ASAH1, GTF2I, TET2, GTF2IRD1, PHEX, TLR4, SNRPG, CLCNKB, AGBL2, ASXL1, AFG3L2, SEPTIN9, ICOS, ITPA, PSMB9,
ANKRD55, MECP2, ANKH, APOB, FCGR1A, NOTCH2, IRF5, MPL, ENG, TUBB6, BAZ1B, NLRC4, IL10, HLA-B, BMP2, CYP27B1, MMP8, LOC102724197, ERAP1, UFSP2, KLRC4, PIGT, COL11A2, CARD14, ENPP1,
GNPTG, SLC26A2, NFKB2, PRNP, PSMB8, IL1RN, COL1A1, SLC5A2, CR2, SH2B3, TREM2, HPGD, HFE, IL12A, COL9A3, PTPN22, CCR1, LDLRAP1, PANX1, NOD2, SLC6A4, PADI4, TNFSF12, HLA-DRB1, PRDX2,
PCSK9, TNFRSF11A, PDCD1, MT-CO2, ABCG5, ERCC2, VDR, TNFRSF13B, CD40, COMP, ABO, PRKCD, SPR, MSMO1, IL37, TNFRSF11B, DDB2, LMNB2, TRAPPC2, CCN2, PMAIP1, CYP19A1, CRP, MMP1, LRP1,
SLC52A1, FLG, ELN, HGD, CD274, ABCG8, ERCC4, GPR101, CFAP97, P2RX7, CYP17A1, COL2A1, BRAF, F8, CD247, MATN3, ASPN

Link: https://www.disgenet.org/browser/0/1/0/C0003862
